# cytosolic [4Fe-4S] assembly targeting complex

Organism: Sus scrofa
Source: Gene Ontology annotations
Aspect: cellular component
Evidence codes: IBA biological aspect of ancestor; IEA electronic annotation

A protein complex capable of condensing two 2Fe-2S clusters into one 4Fe-4S center in the cytoplasm and nucleus. In humans it consists of MMS19, CIAO1, CIAO2A/CIAO2B, CIAO3. MMS19, CIAO1 and CIAO2A/CIAO2B form a tight 'core' complex, whereas CIAO3 is an 'external' component of this complex.

Genes annotated directly (7):
- CIAO1 (cytosolic iron-sulfur assembly component 1): part of, IEA; IBA
- CIAO2A (cytosolic iron-sulfur assembly component 2A): part of, IEA
- CIAO2B (cytosolic iron-sulfur assembly component 2B): part of, IBA; IEA
- CIAO3 (cytosolic iron-sulfur assembly component 3): part of, IBA; IEA
- CIAPIN1 (cytokine induced apoptosis inhibitor 1): part of, IEA
- MMS19 (MMS19 homolog, cytosolic iron-sulfur assembly component): part of, IBA; IEA
- NDOR1 (NADPH dependent diflavin oxidoreductase 1): part of, IEA

Identifier: GO:0097361
Synonyms: CIA targeting complex
Parent terms: is a intracellular protein-containing complex; is a iron-sulfur cluster assembly complex
